Organism: Caenorhabditis elegans
Source: Gene Ontology annotations
Aspect: cellular component
Evidence codes: IBA biological aspect of ancestor; IDA direct assay; IEA electronic annotation; ISS sequence or structural similarity

Genes annotated directly (9):
- cfap-20 (Cilia- and flagella-associated protein 20): located in, ISS; IEA
- grdn-1 (Girdin homolog): located in, IDA PMID:27623382; IDA PMID:33460640; IEA
- hyls-1 (Centriolar and ciliogenesis-associated protein hyls-1;Hydrolethalus syndrome protein 1 homolog): is active in, IBA | located in, IDA PMID:19656802; IEA
- sas-1 (C2 domain-containing protein): located in, IDA PMID:25412110
- sas-4 (Spindle assembly abnormal protein 4): located in, IDA PMID:15572125; IDA PMID:23401519
- sas-5 (Spindle assembly abnormal protein 5): located in, IDA PMID:15232593; IDA PMID:15572125; IDA PMID:21497765; IEA
- sas-6 (Spindle assembly abnormal protein 6): is active in, IBA | located in, IDA PMID:15665853; IDA PMID:21497765; IDA PMID:23064147; IEA
- spd-2 (Spindle-defective protein 2): located in, IDA PMID:15068791; IDA PMID:15186742; IDA PMID:16979563; IDA PMID:17136092; 3 more
- zyg-1 (putative serine/threonine-protein kinase zyg-1): located in, IDA PMID:15572125; IDA PMID:17446307; IDA PMID:27689799; IEA

Genes annotated directly: located in, IEA (4):
sas-7 dnc-1 szy-20 cye-1

Genes annotated directly: is active in, IBA (7):
- dyf-19 (Fas-binding factor 1 C-terminal domain-containing protein)
- F59G1.4 (LisH domain-containing protein;VQ domain-containing protein)
- H03A11.2 (NLPC_P60 domain-containing protein)
- osm-5 (Intraflagellar transport protein 88 homolog)
- osm-6 (Intraflagellar transport protein 52 C-terminal domain-containing protein)
- R08D7.5 (putative calcium-binding protein R08D7.5)
- T08G11.3 (uncharacterized protein)

Complexes and other annotated entities (1):
- SAS-5-SAS-6 complex: located in, IDA PMID:21497765

GO term: centriole
A cellular organelle, found close to the nucleus in many eukaryotic cells, consisting of a small cylinder with microtubular walls, 300-500 nm long and 150-250 nm in diameter. It contains nine short, parallel, peripheral microtubular fibrils, each fibril consisting of one complete microtubule fused to two incomplete microtubules. Cells usually have two centrioles, lying at right angles to each other. At division, each pair of centrioles generates another pair and the twin pairs form the pole of the mitotic spindle.
Identifier: GO:0005814
Parent terms: is a intracellular membraneless organelle; part of microtubule organizing center
